# UBA6

Organism: Homo sapiens
Source: Enrichr library BioPlex 2017
Set type: proteins that physically interact with the named protein or belong to its complex
Resource: http://bioplex.hms.harvard.edu/

Genes (11):
OR5F1, ALDH3B1, RAB2B, FYTTD1, ARHGAP25, PLEKHO1, LINC01587, CAPN6, MYLIP, SNRNP27, GTF2E2
